Desmoplastic Medulloblastoma
Homo sapiens, DisGeNET, all sources

UMLS: C0751291
Class: Neoplastic Process

Score 0.3 or more (43):
SUFU PTCH1 KDM4C APC ATOH1 BRCA2 CCNE1 CDK6 CTNNB1 DNMT1 ERBB2 ESR2 FLI1 HIC1 MPL MYC MYCL MYCN OTX2 PDGFRA PIK3CG BRD2 S100A4 S100A6 S100A10
SCG5 SKP2 STAT3 VAV1 KAT6A BRD3 PTCH2 IRS2 SCML2 RASSF1 KDM4B BRD4 PRAME EHMT1 L3MBTL2 L3MBTL3 STRADA SMYD4

Score below 0.1, mostly text-mined (11):
- GLI1 (GLI family zinc finger 1)
- MSH6 (mutS homolog 6)
- MSH2 (mutS homolog 2)
- PAX5 (paired box 5)
- RPS6KB1 (ribosomal protein S6 kinase B1)
- SHH (sonic hedgehog signaling molecule)
- SMO (smoothened, frizzled class receptor)
- SOX4 (SRY-box transcription factor 4)
- SOX11 (SRY-box transcription factor 11)
- EFS (embryonal Fyn-associated substrate)
- BCAS3 (BCAS3 microtubule associated cell migration factor)
